microRNA set: GO0005859 muscle myosin complex
Species: Homo sapiens
Database: miEAA, miRWalk GO mature

microRNAs (3):
hsa-miR-23a-3p, hsa-miR-335-5p, hsa-miR-92a-3p
